cyclin-dependent protein serine/threonine kinase activator activity (GO:0061575)
Mus musculus, miEAA, GO Annotations indirect mature

microRNAs (38):
mmu-let-7b-5p, mmu-miR-122-5p, mmu-miR-124-3p, mmu-miR-129-1-3p, mmu-miR-129-2-3p, mmu-miR-129-5p, mmu-miR-133a-3p, mmu-miR-136-5p, mmu-miR-145a-5p, mmu-miR-15a-5p, mmu-miR-16-5p, mmu-miR-1896, mmu-miR-1897-5p, mmu-miR-195a-5p, mmu-miR-199a-5p, mmu-miR-208a-3p, mmu-miR-208b-3p, mmu-miR-223-3p, mmu-miR-24-3p, mmu-miR-297a-5p, mmu-miR-302a-3p, mmu-miR-3064-5p, mmu-miR-3085-3p, mmu-miR-329-3p, mmu-miR-340-5p,
mmu-miR-345-3p, mmu-miR-34a-5p, mmu-miR-362-3p, mmu-miR-449a-5p, mmu-miR-497a-5p, mmu-miR-499-5p, mmu-miR-503-5p, mmu-miR-5110, mmu-miR-5113, mmu-miR-540-3p, mmu-miR-692, mmu-miR-758-3p, mmu-miR-7b-5p
